# saclofen

Organism: Homo sapiens
Source: Probes & Drugs

Targets (5):
- GABBR1 (gamma-aminobutyric acid type B receptor subunit 1): antagonist; biochemical pActivity 4.48
- GABBR2 (gamma-aminobutyric acid type B receptor subunit 2): antagonist; biochemical pActivity 4.48
- KCTD12 (potassium channel tetramerization domain containing 12): antagonist; biochemical pActivity 4.3
- KCTD16 (potassium channel tetramerization domain containing 16): antagonist; biochemical pActivity 4.3
- KCTD8 (potassium channel tetramerization domain containing 8): antagonist; biochemical pActivity 4.3
